Organism: Escherichia coli K-12
Source: Gene Ontology annotations
Aspect: biological process
Evidence codes: IMP mutant phenotype

Genes annotated directly (1):
- ybhA (pyridoxal phosphate/fructose-1,6-bisphosphate phosphatase): acts upstream of or within, IMP PMID:29187681

GO term: pyridoxal 5'-phosphate catabolic process
The chemical reactions and pathways resulting in the breakdown of pyridoxal phosphate, pyridoxal phosphorylated at the hydroxymethyl group of C-5, the active form of vitamin B6.
Identifier: GO:0032361
Parent terms: is a vitamin B6 catabolic process; is a pyridoxal 5'-phosphate metabolic process; is a aldehyde catabolic process; is a organophosphate catabolic process
